Organism: Homo sapiens
Source: miEAA, NPInter mature

microRNAs (5):
hsa-miR-186-3p, hsa-miR-199a-5p, hsa-miR-199b-5p, hsa-miR-330-3p, hsa-miR-503-3p

microRNA set: PPAPDC1B
